Organism: Homo sapiens
Source: MSigDB 2026.2.Hs, GO biological process

Members (83):
- AKTIP (AKT interacting protein)
- AURKA (aurora kinase A)
- BAX (BCL2 associated X, apoptosis regulator)
- BMP4 (bone morphogenetic protein 4)
- BTAF1 (B-TFIID TATA-box binding protein associated factor 1)
- CCRL2 (C-C motif chemokine receptor like 2)
- CLN5 (CLN5 lysosomal BMP synthase)
- CPNE1 (copine 1)
- DDX11 (DEAD/H-box helicase 11)
- DNAJB2 (DnaJ heat shock protein family (Hsp40) member B2)
- DOT1L (DOT1 like histone lysine methyltransferase)
- DPH3 (diphthamide biosynthesis 3)
- DTX3L (deltex E3 ubiquitin ligase 3L)
- E2F1 (E2F transcription factor 1)
- EDF1 (endothelial differentiation related factor 1)
- EFHB (EF-hand domain family member B)
- EGF (epidermal growth factor)
- FOXC1 (forkhead box C1)
- GATA3 (GATA binding protein 3)
- GOLGA2 (golgin A2)
- GPSM1 (G protein signaling modulator 1)
- GSK3B (glycogen synthase kinase 3 beta)
- GTF2B (general transcription factor IIB)
- GTF2F1 (general transcription factor IIF subunit 1)
- H1-0 (H1.0 linker histone)
- HES1 (hes family bHLH transcription factor 1)
- HJURP (Holliday junction recognition protein)
- HMGA2 (high mobility group AT-hook 2)
- HMGB1 (high mobility group box 1)
- IDE (insulin degrading enzyme)
- IFI16 (interferon gamma inducible protein 16)
- IGF1 (insulin like growth factor 1)
- ILRUN (inflammation and lipid regulator with UBA-like and NBR1-like domains)
- ITGB1BP1 (integrin subunit beta 1 binding protein 1)
- JUN (Jun proto-oncogene, AP-1 transcription factor subunit)
- KDM4D (lysine demethylase 4D)
- LDLRAP1 (low density lipoprotein receptor adaptor protein 1)
- LEF1 (lymphoid enhancer binding factor 1)
- MAPK8 (mitogen-activated protein kinase 8)
- MED25 (mediator complex subunit 25)
- MITD1 (microtubule interacting and trafficking domain containing 1)
- MMP9 (matrix metallopeptidase 9)
- NES (nestin)
- NFIB (nuclear factor I B)
- NIBAN2 (niban apoptosis regulator 2)
- NSD1 (nuclear receptor binding SET domain protein 1)
- NVL (nuclear VCP like)
- PARP9 (poly(ADP-ribose) polymerase family member 9)
- PEX19 (peroxisomal biogenesis factor 19)
- PLAUR (plasminogen activator, urokinase receptor)
- POU4F1 (POU class 4 homeobox 1)
- POU4F2 (POU class 4 homeobox 2)
- PSME3IP1 (proteasome activator subunit 3 interacting protein 1)
- PTPRF (protein tyrosine phosphatase receptor type F)
- PYHIN1 (pyrin and HIN domain family member 1)
- RACK1 (receptor for activated C kinase 1)
- RAPGEF2 (Rap guanine nucleotide exchange factor 2)
- RARA (retinoic acid receptor alpha)
- RARRES2 (retinoic acid receptor responder 2)
- RB1 (RB transcriptional corepressor 1)
- RIPOR1 (RHO family interacting cell polarization regulator 1)
- RIPOR2 (RHO family interacting cell polarization regulator 2)
- RNF220 (ring finger protein 220)
- ROCK1 (Rho associated coiled-coil containing protein kinase 1)
- RSF1 (remodeling and spacing factor 1)
- SIRT2 (sirtuin 2)
- SKI (SKI proto-oncogene)
- SLPI (secretory leukocyte peptidase inhibitor)
- SOX11 (SRY-box transcription factor 11)
- STYX (serine/threonine/tyrosine interacting protein)
- SUMO4 (small ubiquitin like modifier 4)
- SYMPK (symplekin scaffold protein)
- TFAP4 (transcription factor AP-4)
- TMC8 (transmembrane channel like 8)
- TRIM21 (tripartite motif containing 21)
- TRIM6 (tripartite motif containing 6)
- TXN (thioredoxin)
- USP9X (ubiquitin specific peptidase 9 X-linked)
- WAPL (WAPL cohesin release factor)
- XIRP1 (xin actin binding repeat containing 1)
- ZBTB7A (zinc finger and BTB domain containing 7A)
- ZC4H2 (zinc finger C4H2-type containing)
- ZNF593 (zinc finger protein 593)

Gene list: GOBP_REGULATION_OF_BINDING
regulation of binding
Exact source: GO:0051098
